Organism: Mus musculus
Source: TFLink, small- and large-scale evidence

Targets (1):
- Ovol2 (ovo like zinc finger 2)

Transcription factor: Ovol1 (ovo like zinc finger 1)
